DPAT
Homo sapiens, Probes & Drugs

Targets (28):
- HTR1F (5-hydroxytryptamine receptor 1F): biochemical pActivity 6.9
- ADRA1A (adrenoceptor alpha 1A): biochemical pActivity 5.75; cellular pActivity 6.82
- HTR3A (5-hydroxytryptamine receptor 3A): biochemical pActivity 8.92
- HTR7 (5-hydroxytryptamine receptor 7): agonist; biochemical pActivity 6.95; cellular pActivity 6.36
- HTR1D (5-hydroxytryptamine receptor 1D): agonist; biochemical pActivity 7.3; cellular pActivity 6.79
- HTR1A (5-hydroxytryptamine receptor 1A): biochemical pActivity 6.9
- DRD2 (dopamine receptor D2): biochemical pActivity 7.08; cellular pActivity 6.28
- HTR2A (5-hydroxytryptamine receptor 2A): biochemical pActivity 5.26; cellular pActivity 5.79
- HTR5BP (5-hydroxytryptamine receptor 5B, pseudogene): biochemical pActivity 6.4
- FFP: biochemical pActivity 4.05
- ADRA2C (adrenoceptor alpha 2C): biochemical pActivity 6.09
- HTR1B (5-hydroxytryptamine receptor 1B): agonist; biochemical pActivity 7.55; cellular pActivity 6.39
- SIGMAR1 (sigma receptor chaperone 1): biochemical pActivity 5.28
- HTR4 (5-hydroxytryptamine receptor 4): biochemical pActivity 6.0
- DRD4 (dopamine receptor D4): biochemical pActivity 5.15
- HTR1E (5-hydroxytryptamine receptor 1E): agonist; biochemical pActivity 5.5
- ADRA1D (adrenoceptor alpha 1D): biochemical pActivity 4.75
- HTR6 (5-hydroxytryptamine receptor 6): biochemical pActivity 6.6
- DRD3 (dopamine receptor D3): biochemical pActivity 4.84; cellular pActivity 6.59
- ADRA2B (adrenoceptor alpha 2B): biochemical pActivity 6.09
- HTR2B (5-hydroxytryptamine receptor 2B): biochemical pActivity 5.26; cellular pActivity 5.79
- ADRA2A (adrenoceptor alpha 2A): biochemical pActivity 6.09
- HTR3B (5-hydroxytryptamine receptor 3B): biochemical pActivity 8.92
- ADRA1B (adrenoceptor alpha 1B): biochemical pActivity 5.22
- BLM (BLM RecQ like helicase): biochemical pActivity 6.65
- HTR2C (5-hydroxytryptamine receptor 2C): biochemical pActivity 5.26; cellular pActivity 5.79
- HTR5A (5-hydroxytryptamine receptor 5A): agonist; biochemical pActivity 5.65
- DRD1 (dopamine receptor D1): biochemical pActivity 4.06
